# HYPERTRIGLYCERIDEMIA 1

Organism: Homo sapiens
Source: Rat Genome Database disease ontology annotations
Evidence codes: IAGP association of genotype and phenotype

Genes annotated directly (2):
- LPL (lipoprotein lipase): IAGP from ClinVar
- APOA5 (apolipoprotein A5): IAGP from OMIM; IAGP from ClinVar PMID:12915450; IAGP from ClinVar PMID:17576681; 5 more

Identifier: DOID:9000810
Synonyms: Familial Hypertriglyceridemia; HYPERTRIGLYCERIDEMIA, FAMILIAL; HYTG1
Parent terms: is a Hypertriglyceridemia
